Organism: Canis lupus familiaris
Source: Gene Ontology annotations
Aspect: molecular function
Evidence codes: IBA biological aspect of ancestor; IEA electronic annotation

Genes annotated directly (2):
- PDE1C (phosphodiesterase 1C): enables, IBA; IEA
- PDE1A (phosphodiesterase 1A): enables, IBA; IEA

GO term: calmodulin-activated dual specificity 3',5'-cyclic-GMP, 3',5'-cyclic-AMP phosphodiesterase activity
Catalysis of the reactions: 3',5'-cyclic AMP + H2O = AMP + H+ and 3',5'-cyclic GMP + H2O = GMP + H+; this activity is activated by binding to calcium-bound calmodulin.
Identifier: GO:0004117
Parent terms: is a 3',5'-cyclic-AMP phosphodiesterase activity; is a 3',5'-cyclic-GMP phosphodiesterase activity
